Organism: Danio rerio
Source: Alliance of Genome Resources disease annotations
Evidence codes: IEA electronic annotation

Associated genes (1):
- clrn1 (clarin 1): implicated via orthology, IEA based on Clrn1 (Mmu)

Further genes annotated to more specific terms (1):
hars

Disease: Usher syndrome type 3
An Usher syndrome characterized by progressive hearing loss typically beginning in late childhood, variable vestibular dysfunction and onset of retinitis pigmentosa by the second decade of life.
Identifier: DOID:0110828
Synonyms: USH3; Usher Syndrome, Type III
Parent terms: is a Usher syndrome
Child terms with annotated genes: Usher syndrome type 3A (1); Usher syndrome type 3B (1)
